Organism: Homo sapiens
Source: Harmonizome dataset JASPAR Predicted Human Transcription Factor Targets 2025
Set type: transcription factor
Association: target gene-transcription factor associations predicted using known transcription factor binding site motifs
Measurement: association by computational motif search

Genes (1725):
QTGAL, EPS8L2, H4C15, USP9Y, TFDP3, GET4, TEX28, TKTL1, NPIPA2, DDX18, ITM2C, MPC1L, CIART, ZZZ3, H3C13, TECPR1, HOXA4, LMBR1, ASNS, GTPBP6, SRMS, PLD6, CST7, POTEH, SCO2,
ENO1, FAM184B, SLTM, MRPL23, ZNF565, PCDHGA5, COMMD3-BMI1, LONP1, CATSPERD, C1QC, ACHE, IL3RA, UBL4A, H3C7, AOPEP, MPZ, ARC, RNASEH1, ALDH3B1, CENPS-CORT, ZNF438, CLUL1, TRIM35, CERS1, LAMTOR5,
COG5, TINCR, CT45A8, ALPP, SLC25A31, NKIRAS1, ZNRF2, ILF3, POTEM, SAP25, CCDC169-SOHLH2, AMDHD2, HRAS, TBC1D3G, TRIP6, DUT-AS1, CDC37, CPLX3, COL6A2, CERS3, MACROD1, CCND3, GCC2, TMEM185B, FAM47E-STBD1,
GOLGA6L2, WFDC1, TRAF3, PNMA3, RBMY1D, SLC30A5, YDJC, CEBPA, TMEM171, PMVK, NKX6-3, RRP7A, CAMK1, TGFBRAP1, FFAR2, BAHCC1, AK8, SYCE2, SACK1F, PSMB3, PCGF2, RNF187, IGF1R, FAM178B, ACTR3C,
SPG21, USP48, WFIKKN1, NHLRC1, CDC16, BEX2, HS3ST3A1, POLG2, LY6D, RNF166, CTU2, MAP2K2, FADS2, GNPTG, SPTY2D1, INO80, ALOX15, CTBP1, SALL3, DCAF11, SLC7A5, CSTB, SLC38A1, MAMDC4, KBTBD7,
TMEM52, LRIG3, DNAH14, PTK2B, SCGB1D1, ZNF511-PRAP1, ARHGEF7, RAB11FIP2, SFTPA2, UBALD1, DDHD1, TIMM13, S100A9, SERGEF, KRT38, TSPAN7, GCFC2, ZNF469, MFF, SHROOM1, CLEC18C, SLCO4A1, KCNS2, COX7A1, TBC1D28,
GOLGA6L7, SMIM29, SFXN4, MCRIP2, PRSS38, FAM3B, TCF3, EBF3, TRPV3, NDUFAB1, ELF5, METTL26, GNB3, SNX32, CLUH, FXYD2, PNMA6E, AGA, USP25, GOLIM4, LOC102724652, ATP1A4, SLC39A13-AS1, LAMP1, PPP1R1B,
STMN1, FAM174C, ERN1, MZB1, CENPM, SMIM45, GALP, TBCEL, LINC02854, ZBED6, ZC3H11A, HGH1, BAX, CUTA, PDPK1, RRP1B, IL13, GATD1, ICAM5, MTHFR, PTPRS, ABCB6, POLR3GL, SLC35H1, PIM3,
ZBTB21, CLCN6, C2CD2, SPNS1, WASHC2A, WASHC2C, PXDNL, RPEL1, NANP, FOXRED2, PINX1, SUPT20HL2, LOC102724560, CDH15, OLFM1, TAF8, PIK3AP1, BRSK2, IFRD2, ENTHD1, ADAM12, SEMA3G, PPA1, SYCP2, FAM217B,
IGF2R, CLCN7, GNPDA1, NPDC1, PLXNB3, LRRC37A3, DYM, ARHGDIG, TFDP1, MMP21, GPR180, HCRT, PGM2, RSL1D1, DLL4, KATNAL2, PLAGL1, SPTBN4, AGPAT3, PABPC1, LINGO3, NTPCR, PIWIL1, F2RL3, PHC3,
NOL7, ANKRD37, QRFP, EIF4E, PDE8A, CAMKK1, GTF3C4, KLRG2, PYCR2, NAT10, SIRT1, CLEC18A, MLH3, SCARA3, FBXO33, TBC1D15, CSF2RB, PTBP1, STC2, HOXC13, CCNE2, SSBP4, CTSF, ADORA2B, SP9,
DHH, DMTN, EBPL, VWCE, CREG1, RGS14, HELT, CSF2RA, IL17C, RNF212, GATA5, RPS6KA5, DGLUCY, PM20D2, REXO2, ETFBKMT, MAB21L4, PNLDC1, WFDC5, ZNF692, HSD17B4, SRPX, PIRT, SUMO2, SLC25A22,
ABCA2, PPP2R3B, CD164, KCTD16, YIPF5, TEX12, PYDC1, IKZF2, GJA3, GSN, DIS3L2, TMEM258, FEN1, RPL22, ZMAT3, ITGB3BP, SLC6A7, SLX1A, SLX1B, APBB3, SLC35A4, NICOL1, ZNF239, SMOX, CFAP418,
ST20-MTHFS, BORA, MRPL30, PROK2, HEMK2, ABCF1, RETREG1, CFAP99, ZNF165, BCL2L10, FAM53A, INPP5D, RBMY1E, ADAMTS18, PYGL, MFNG, TMEM179, RBM15, NDUFA2, PDPR, ZNRF3, DZANK1, MT1HL1, WSB1, JTB,
NUDT14, GSTT4, DTWD2, MED6, PPIH, STOM, APRT, USP32, GNB4, PLCXD1, ATOX1, OTOS, TSR3, RASAL1, EZHIP, SLC25A32, GRAPL, CA6, CDV3, CHCHD4, TMEM43, FBXO15, FN3K, ANKRD30A, AMZ1,
CA7, TICAM1, KLF4, RRAD, ASPSCR1, MTMR9, THAP8, WDR62, ARFGAP3, CHORDC1, EEF1A2, INSR, SMIM26, ERICH3, MXRA8, BOLA2B, PHF10, DUS4L-BCAP29, CBFA2T3, COL20A1, LRFN4, GGT6, ZDHHC13, TRAPPC5, AQP6,
ZNF74, RAB3GAP2, TSR2, PNOC, LSP1, CEP83, F13A1, LRPAP1, KBTBD6, WEE1, PLK5, KXD1, DNPEP, COX20, SEC14L3, RNASEH2A, STAT1, GRK5, AMIGO2, ZG16, MROH1, FRAT2, CARNMT1, PLEKHF2, PRSS36,
PRKCSH, MCC, SRXN1, KRTAP5-7, KCNH8, GBE1, IL2RB, ZMYND12, UQCR11, TRIM50, TRIM74, FKBP6, MIEF2, H2BK1, CCDC187, RAPSN, SLC33A2, TIGD2, FAM13A, WFDC12, SPDYE8, CAMTA2, PRRT1B, PIR, NAT16,
FAM90A17, FAM90A16, FAM90A9, FAM90A15, FAM90A20, FAM90A5, FAM90A13, FAM90A8, FAM90A18, FAM90A14, FAM90A3, MGAT5B, LRRC26, EPRS1, ASIC1, H2BC4, CFAP298, CFAP298-TCP10L, ADGRB2, RBL1, SGMS1, FAM131C, PER1, PMPCB, APLN,
HSD11B2, PKD2L1, ENOPH1, HNRNPDL, SRFBP1, ENTPD5, BBOF1, CHTF18, GRIN2B, PNCK, KIF17, FZD9, PGR, ACAD9, TMDD1, ITGB2, PROC, PKN1, KHK, SERPINA2, AGRP, CIMIP2B, GPHN, MMAB, DUSP28,
ADCK5, ZC3HAV1L, TPSD1, PIAS4, HMGA2, PNPT1, MORC4, RBM14-RBM4, CLIC1, RABL2A, CDK9, KCNJ9, IRF7, MIXL1, ATOH8, CT45A7, MRPS24, TRAPPC2L, PANK4, SCNN1A, BTBD16, SNX13, DOK7, ZFPM1, ENO4,
CASKIN1, CFH, RPS6KA4, SSR4, DCAF17, MYO7A, USP2, AP1G1, COL5A1, KLK15, USO1, CBLN1, CRELD1, FBXW5, JUND, ACY3, PDE4C, SGSM3, GKN1, NCKIPSD, KCNN1, BPNT1, DOCK3, PNPLA5, ERCC6,
HHATL, ULK3, PLS3, TBX5, RGS9BP, KLHL25, C1QTNF8, HTR3C, SPPL2C, RCL1, TNNI3, SLC25A6, GTF3A, UCKL1, GPM6B, DNPH1, YY2, SPMAP2, SNX5, NDUFAF1, PRTN3, HPS5, ZMYM1, CAPN8, SAYSD1,
NT5C, DZIP1, NOP14, GRK4, ALDH4A1, RBCK1, BNIP3, HSFX1, IL34, CAPN1, CFAP90, TUBB4A, IL15RA, CFAP276, TNRC6C, ARHGEF18, FGF6, EN2, NFILZ, AK1, CMC2, ACTL8, CCNYL1, TULP4, DVL2,
MAX, VPS36, SMYD3, STAT5B, SNAI1, SLC25A13, CCDC169, MAPK8, CUX2, COA7, CPT1A, TACSTD2, GRIK4, ZNF341, NIBAN3, DGCR6L, GIGYF1, NBPF3, MARCHF8, CDK16, NR0B1, IZUMO2, SSX2IP, COMTD1, SLC25A19,
FRA10AC1, JPH1, CEACAM1, MAP7D2, SACK1G, PATZ1, KLK14, ZBTB45, ANKRD34A, RNASEK, RRAGB, CIPC, HERPUD1, HOOK1, G6PC3, STK31, KLHL42, CD81, MAPRE2, TERT, MSANTD1, PTH1R, OR2M4, PTEN, SELENOP,
CDK20, CA14, AGAP3, MATCAP2, ATXN3, CCN4, PRSS53, SMIM1, CTAG1A, EIF3E, EMC2, LCORL, PKNOX1, PPP1R26, PEX3, AMIGO1, EVL, ALPL, NSD1, EDARADD, KDM4B, SLC12A5, LACRT, PPP1R3B, GNL1,
TEC, TPTE, ETV1, AOX1, TFRC, CA13, SEC23IP, RCCD1, ARHGAP22, TIGD5, SH3GL1, CT55, RALB, SERPINB6, MRGPRG, CATSPERT, NOL8, CENPP, ATP5MC1, ISG15, CTAGE8, PRTG, FMR1NB, KCTD15, TGIF2-RAB5IF,
YTHDF1, RHOT2, NUDT8, SHMT1, KAT5, MYCBP2, MYH7B, BMAL2, FRMD8, KRTAP2-2, ARMCX5-GPRASP2, ZNF814, QKI, MTHFD1L, HAPSTR1, CHID1, TOP1MT, UBTD1, WDSUB1, RBMY1F, SLC50A1, ZNF775, ADGRB3, FBXO32, HS3ST5,
UBE2R2, MTSS2, RMDN3, DDN, EIF4G1, THRB, PRR33, ELOVL1, COL17A1, SF1, GGCT, ANKS1B, GALNS, PTDSS2, CRYBB3, GTF2A1, EIF2AK2, RPUSD4, SIRAL1, PRKAG2, SLC15A1, SHISA8, AFF2, OXSM, GMNN,
FASN, GTPBP3, ANO8, ZNF613, ZFP57, AZIN1, SEL1L2, TNNT2, TXN2, PARVG, LY6E, PLPP2, PPP1R14B, TMEM222, RASGRP1, TMEM204, WDR6, ACAP3, MCF2L, MEX3D, TBC1D17, RPH3AL, TBC1D3I, LHX9, POU2F2,
LRRC32, DIO2, FKBP9, TEF, EXOSC10, ARHGEF5, DCLRE1B, FAM149A, NCR3LG1, MIF4GD, FADD, TBC1D3K, MAP7, TBC1D3, TELO2, TBC1D3B, TMEM170B, AMPD3, BID, SOX11, RORA, DENND2D, PRPSAP1, KMT2A, ADCY8,
DNMT1, S1PR2, KCNK5, RIDA, CCDC106, GLE1, TSPY10, F3, LCE3E, TMEM80, TUBGCP5, LY6H, GIGYF2, FBXO41, LGALS9C, PICK1, MAFG, PRXL2B, ARRDC1, SGSH, KCNE4, IP6K1, CNTLN, PRM3, ENTREP1,
GRSF1, PPY, PIP4P1, MEIOC, POTEA, TPRA1, RNF115, NCF1, ODAD2, CD248, LMTK3, POLR2H, XYLT2, MMACHC, SDK1, MEF2A, MTM1, RPS23, TUBA8, CHIC2, SYCE1, SMIM36, POLK, TFB1M, AIDA,
ATG14, BHLHE40, TNS1, IGFBP3, C4B, C4A, FBXL13, SLC18A2, CCL17, MTMR14, JOSD1, UBE3C, SLC6A15, SPTLC1, CIMIP1, UBE2Q2, PAIP1, UBXN6, MFSD8, TRAPPC12, KCNK17, RAB3A, AKIP1, DENND2B, CEND1,
ENDOV, RCVRN, TEAD4, SOX21, RAB11FIP3, ACAP1, BTF3L4, SCRIB, DSCAM, PRELID1, RAB24, NPIPA8, ARHGAP23, GRM2, AHCYL2, THOC5, CYB561, NFIX, EPHA8, PAM16, ZSCAN2, LGALS12, LCMT2, GALNTL6, CHRD,
TEKT2, RAPGEF5, HRH2, ETF1, CLDN3, CIROZ, CALHM2, LSM4, QRICH2, GCHFR, CARD9, ATP6V1B2, SEPTIN7, TRMT11, TENT4B, NUBP2, GPR152, CABP4, DNM2, SLC5A6, CD300LG, LRRC15, SLC2A1, SLC38A5, OBP2A,
KRTAP2-3, STT3B, SOCS3, ELMO3, PHAF1, DUSP8, SSTR3, PSTPIP1, PGRMC2, HROB, RAB39A, MYO1E, HUS1, CENPVL1, GRM7, CFAP251, CSNK1G2, CBX6, EPB41L4B, SPACA9, KHDRBS3, MOGAT1, ADAM30, ZNF763, FICD,
SLC11A2, NIT1, PFDN2, FHDC1, LZTS1, ATP6V0B, RPLP2, CCDC27, INPP5E, SDF4, RHPN1, EXPH5, SLC9A2, MYBBP1A, RPL7, KDELR2, TMEM47, LRRC61, CYP2W1, FOXN1, BIVM-ERCC5, BIVM, GAL3ST3, SREBF1, STAB1,
PICALM, PERM1, MAP9, NOD2, KCNMB3, CD22, STARD9, LATS2, NOC3L, SH2D4A, AQP3, SHPRH, HOXB13, UBR5, KLF15, SAMTOR, TRIP4, PCLAF, CHST8, LRRC7, ADGRE5, LIN28A, MRPL40, MZT1, NAPRT,
AGO4, MYOM3, CCM2, ANAPC7, PPFIA3, LHX4, ATP5MC3, MTMR10, UNC13D, PFKL, ADAMTS17, FRMD4A, UROC1, RECQL4, FBP1, OPA3, GPR4, C1R, RPL8, PDXP, GLYR1, NES, WWP2, ARSF, MBNL3,
CBLL2, ATIC, CYSTM1, PTGER3, E2F2, NOM1, NUP50, HMGB1, ZNF589, CLEC3B, LILRB1, DCHS2, OLFML2A, NECTIN2, BHLHE41, PCNT, MFSD12, DUSP2, OVCH1, NFX1, SUSD6, BCOR, KLK9, NPIPA3, ARID3A,
RNFT1-DT, PSMB7, PWWP2A, FKBP5, TXNIP, AIMP2, CLPX, HSF4, ZNG1B, FOXO6, SHISA3, ADAMTS16, FSTL4, SLC7A4, SEC14L2, SBK1, UNC5A, CXCL12, APOL5, CCSAP, DDX59, CT45A10, TAMM41, AKAP12, FN3KRP,
ADAMTS13, TLE6, ZNF497, OLA1, MSRB1, MORC2, RALGAPA2, PSMB10, ZNF835, HNRNPAB, AQP12A, LOX, SCMH1, RTL6, ATP2A3, ZMYND11, FAM120C, FAM120AOS, TBL3, MT1G, TEDC1, DNAJA1, APTX, SCAF11, FREM3,
NKG7, PTGES2, ARHGAP20, U2AF2, TCF20, ZNF296, CEP63, GEMIN5, DYRK1B, WDR4, NDUFV3, AMY1A, SLC6A20, ST6GALNAC4, RFX1, SDE2, ZIC5, TRIM8, PPCS, PYGO1, TRIP12, DNAAF5, PARVA, MOCOS, AHI1,
ACOT6, SMURF1, EVI5, SUSD3, EXOC3, GPR155, GMEB1, RUBCN, SPDYE18, PRUNE2, CDHR3, SLC2A8, SLC25A21, EPCAM, RABGGTA, DUS4L, PRSS12, EXOC3L1, ZNF367, C2CD2L, SLC25A23, PRDX5, ERCC5, GIMAP5, LY6G6F,
MAB21L1, BRICD5, DEDD2, SLC28A3, LPCAT4, TSLIG3A, EIF2A, GDI1, FZD5, GNB1, SLC51A, ZDHHC19, DRAM2, DHDDS, ZFYVE28, GPR62, HERC3, NEURL2, TACC3, ARHGEF11, DNAJC18, COMP, KLHL32, ZBP1, LSM14B,
MEGF11, CNTN3, FAM47A, SF3A2, ARV1, SMTNL1, STX1B, SLC25A30, DERL3, GRIN3B, ADPRM, CSRP1, ACER2, PDE6G, TNFSF4, LRTM1, ZNF202, NPAS2, EEA1, GNA12, SPRYD3, BHLHA15, SLBP, SCD, GLT1D1,
PUM1, ECHDC1, VARS1, RASSF4, LHX5, TBCB, NR1I3, ZMYND15, RND3, ZBTB38, MIMS1, RNMT, KRTAP19-4, FXYD4, TAC3, GLI2, UQCC4, PHLDB3, REST, MCRIP1, EGR1, TRIM55, UBE3D, FAAP100, NAALADL1,
FITM2, PARD3B, KLF9, FBXO25, HRK, CIMIP2A, SNX2, AFTPH, SATB2, EPS15L1, PLCH2, ERAP1, SPINDOC, ITPKC, BCORL1, HIGD1C, LMTK2, HAGH, ERC2, NFE2L3, NT5DC4, LCN8, SLC37A4, CNIH2, GOLGA8A,
BRAT1, TRIM27, AGRN, TMEM86B, CNNM1, CALML6, CKMT2, SLC47A2, AZGP1, CCDC122, RPIA, MED15, STK4, NLRP1, TDRD1, SFRP1, NWD2, TTC13, ASB1, IQANK1, SLC19A2, TWF2, TMEM238L, MRLN, CGREF1,
GPR148, WNT3, WNT9B, HIRIP3, SGO2, TOP3B, PLTP, CIBAR1, PRKAR2B, ROM1, TRUB2, CHP2, SGTA, H2AZ2, BECN1, LY75-CD302, IGFBP5, CDC42, RBAK-RBAKDN, NR1D1, GTPBP1, KRT17, UBFD1, EARS2, EEFSEC,
METTL24, ICAM2, ZNF225, RNF103-CHMP3, TMEM92, CLTRN, DORIP1, ATP6V0C, SCGB1A1, ARL5C, AQP10, SLURP2, SLC13A4, CLTB, CSNK2A3, SIM2, IL6R, MOSPD3, TCP11L2, CORO1C, MX2, CCDC22, RNF2, RSPH6A, CFAP410,
CEP152, NLRP3, SCAMP2, MPG, SPAG6, PCDH10, F8A3, THAP4, FAM241B, APOLD1, BNIP3L, DYSF, SLC41A2, CTDP1, SEPTIN6, TRPM3, CCDC85C, CAMK2B, LMX1A, TPTEP2-CSNK1E, C1QB, ARAF, AHCTF1, RARB, CENPF,
TLK2, NPLOC4, ILDR1, NOMO2, EIF5AL1, NAPB, RASGEF1A, DHODH, TOR4A, HPCAL1, FLRT2, NDUFS7, DAZAP1, SPHKAP, MORC1, NINJ2, PRAMEF26, ELOB, EPHX1, TMEM89, C1QTNF1, MEIOSIN, ALYREF, RNF145, SIRPD,
SLC37A2, ALKBH2, ENHO, CGB8, ERVW-1, MICAL3, TMEM50B, NTN3, APOC3, LRRC43, NKD2, FAM153A, TGM7, EIF1AX, MDN1, GNAZ, SLK, BSPRY, KDM2A, ABCG4, TRAF7, SLC46A1, H2AC11, KIAA1549L, LHFPL7,
RAB40B, ATP2B3, POLGARF, PRR5L, PDXK, EVPLL, TSNAXIP1, RANBP10, CHST12, FLII, SOWAHA, GPD1, DALRD3, YJU2B, A1BG, TMEM115, CLN6, PHF2, PIK3R1, CCDC88B, WDR55, ODAD1, PRRG1, RNF223, LLGL1,
RBM27, ENPP4, FSD1L, USHBP1, RGL2, ATXN1L, CDC42EP2, NBEAL2, EOLA2, PCDHGA8, PWP1, ITGAE, MOGAT2, DNER, ZBTB37, TMEM150A, KLHL24, KRTAP10-4, SRPRA, TIMM10, ESX1, VCX2, SLC27A3, CCDC88C, XAGE3,
GGTLC2, IPO4, NUP62CL, DNAAF6, LRPPRC, HNF1A, SLC6A16, SPRR1B, KDELR3, SPDL1, RGCC, CD302, CNKSR3, SGPP2, PSD2, LILRA4, PTPMT1, BTBD17, PLCG2, MAP6D1, CHAD, KRT33A, MAP3K14, TTC31, DHCR7,
CKAP5, ZNF496, NOP56, GRM6, DDX19A, METTL9, PCDHA4, KRT37, CADPS2, MARCHF4, FAM171A1, TTC17, PRDM15, DDX49, CCDC146, THEM6, SLC38A3, FBXL20, ARR3, ACACA, TADA2A, MXD3, TBC1D22A, RFX7, ZNF527,
VCF2, TMEM263, MT1H, ULK2, TMEM276, ZNF316, FOXK2, FXYD7, ZNF417, ERFE, GNAO1, KCNIP2, RPUSD1, PGLYRP1, MT4, POLI, ATP9B, PPP1CC, ERVMER34-1, PRKCQ, PRKAR1A, RNF130, RNF14, DNAJB4, ZHX3,
NAB2, FLYWCH2, SDR42E1, PWWP2B, OLIG2, MT1X, PPAN-P2RY11, CLDN9, ETV3, CDY1B, CDY2B, ZKSCAN2, DELE1, PCSK1N, SPCS3, FMO5, PRB4, SLURP1, GADD45B, SLIT3, ATG9B, PADI6, SORL1, PRKCA, PPARD,
GNG14, TOB1, FLNA, ZNF346, UIMC1, NOTUM, SYVN1, RTP5, POTEJ, SLC17A5, COL23A1, MLYCD, LDLRAD3, DESI2, PCDHB12, FTCDNL1, FAM170A, TFPT, NKX1-2, FAM90A26, RBM18, SSTR4, FTL, ANKRD9, SETD6,
KNSTRN, UFSP1, KHDC1, KMT2E, UTP4, DIPK1A, TAS2R42, IGLL5, GPSM1, RGS16, WDR25, WARS1, FLCN, LGALS16, CCDC8, KLHL22, ZBTB44, SIGIRR, PLA2G12A, MINDY3, C8G, POLA1, TPTE2, RIN1, IGSF8,
ZFP92, GOLGA6L6, GOLGA6L1, GOLGA6L24, GOLGA6L26, TSSK1B, TOX3, SNRNP200, CARD10, TMPRSS4, GCGR, CAMK2G, SLC41A1, PRND, SNX17, EIF2B4, CPEB1, ZNF641, TCHH, PER3, SELENON, UBE2D2, LPAR1, ADAMTSL2, ATP7A,
PGK1, CPLANE2, MMP28, ARHGDIA, P3H4, SAMD12, GPRIN1, LAP3, FAM216B, ALOX5, HLCS, TRIP13, DUSP9, HMBS, KRTAP12-4, DPEP3, FANCC, SRP68, SGTB, NAP1L5, DAZ3, DAZ1, PDCD1, CROCC2, LDHA,
OXNAD1, ZSCAN18, TTLL2, PKMYT1, PHACTR3, AFG3L2, BFSP2, RXRA, FAM236C, PCDHGB3, BEND3, PDE1B, EGFL7, PELP1, LRMDA, OR13J1, HAND1, GRHPR, ICA1, KICS2, OVOL1, KCNMA1, HORMAD1, TMOD3, HRURF,
FFAR4, TIFAB, DRAXIN, TGDS, THAP7, DDX5, PEX11A, WDR93, ADAMTSL4, TMEM233, TPM1, SRGN, ARHGAP44, LITAF, NKAIN1, ACD, SLC26A9, BRSK1, RCAN2, KIZ, ADPRHL1, MLLT6, MYH3, CLINT1, PIGW,
OPN1LW, MALT1, DEAF1, NDFIP1, CANT1, ZDHHC3, SAXO3, GPANK1, OXCT2, MPP2, PNMA8C, EN1, ATP1B4, CGB7, LRCOL1, SNRPA, CCER2, AQP12B, TUBGCP3, CRHR2, MAP3K2, SV2A, FBXO44, DYNLT4, DYNLT2B

Set: HEY2
hes-related family bHLH transcription factor with YRPW motif 2. This gene encodes a member of the hairy and enhancer of split-related (HESR) family of basic helix-loop-helix (bHLH)-type transcription factors. The encoded protein forms homo- or hetero-dimers that localize to the nucleus and interact with a histone deacetylase complex to repress transcription. Expression of this gene is induced by the Notch signal transduction pathway. Two similar and redundant genes in mouse are required for embryonic cardiovascular development, and are also implicated in neurogenesis and somitogenesis. Alternatively spliced transcript variants have been found, but their biological validity has not been determined. [provided by RefSeq, Jul 2008] (NCBI Entrez Gene Database, 23493)
Link: https://ncbi.nlm.nih.gov/gene/23493
